embryonic/larval midgut (part 6 of 6)
Drosophila melanogaster, Alliance of Genome Resources curated wild-type expression

Middle part of the embryonic/larval alimentary canal. The midgut runs from the proventriculus to its posterior end, where it meets the hindgut, immediately anterior to the insertion of the Malpighian tubules. In the larva, there are the 4 gastric caeca at the anterior end.

Identifier: FBbt:00001882
Synonyms: larval midgut; midintestine
Parent terms: is a midgut; part of embryonic/larval gut
Child terms with annotated genes: midgut imaginal island (12); embryonic/larval anterior midgut (104); embryonic/larval middle midgut (81); embryonic/larval posterior midgut (91); embryonic/larval midgut cell (161); gastric caecum (214); larval midgut epithelium (128); larval anterior-middle midgut junction (1)

Genes expressed here, continued:
- Cog2: (embryonic stage 16, RNA in situ); (embryonic stage 13, RNA in situ); 2 more
- ND-30: (embryonic stage 15, RNA in situ); (embryonic stage 13, RNA in situ); 2 more
- Nacalpha: (embryonic stage 14, RNA in situ); (embryonic stage 13, RNA in situ); 2 more
- CG6321: (embryonic stage 14, RNA in situ); (embryonic stage 13, RNA in situ); 2 more
- Gmap: (embryonic stage 13, RNA in situ) PMID:16904228; (embryonic stage 15, RNA in situ) PMID:16904228; 5 more
- Baldspot: (embryonic stage 16, RNA in situ); (embryonic stage 13, RNA in situ); 2 more
- CG12375: (embryonic stage 14, RNA in situ); (embryonic stage 15, RNA in situ); 2 more
- zld: (embryonic stage 13, RNA in situ); (embryonic stage 14, RNA in situ); 2 more
- Sf3a1: (embryonic stage 16, RNA in situ); (embryonic stage 13, RNA in situ); 2 more
- CG7182: (embryonic stage 16, RNA in situ); (embryonic stage 13, RNA in situ); 2 more
- l(2)00064: (embryonic stage, in situ reporter)
- sqd: (embryonic stage 16, RNA in situ); (embryonic stage 14, RNA in situ); 2 more
- Bsg: (embryonic stage 14, RNA in situ); (embryonic stage 15, RNA in situ); 2 more
- CG9175 (uncharacterized protein): (embryonic stage 16, RNA in situ); (embryonic stage 14, RNA in situ); 2 more
- Chchd2: (embryonic stage 16, RNA in situ); (embryonic stage 15, RNA in situ); 2 more
- LysX: (third instar larval stage, nuclease protection assay) PMID:8159165; (late third instar larval stage, RNA in situ) PMID:8159165
- LanA: (embryonic stage 15, RNA in situ); (embryonic stage 14, RNA in situ); 2 more
- Grp170: (embryonic stage 16, RNA in situ); (embryonic stage 13, RNA in situ); 2 more
- PIG-T: (embryonic stage 17, in situ reporter) PMID:12324946; (embryonic stage 13, in situ reporter) PMID:12324946; 3 more
- rswl: (embryonic stage 16, RNA in situ); (embryonic stage 14, RNA in situ); 2 more
- sgg: (embryonic stage 16, in situ reporter) PMID:32760087
- CG3792: (embryonic stage 14, RNA in situ); (embryonic stage 15, RNA in situ); 2 more
- Mef2: (embryonic stage 16, in situ reporter) PMID:17457927; (embryonic stage 17, in situ reporter) PMID:17457927
- mRpL44: (embryonic stage 15, RNA in situ); (embryonic stage 14, RNA in situ); 2 more
- Nxt1: (embryonic stage 13, RNA in situ); (embryonic stage 14, RNA in situ); 2 more
- Polr2K: (embryonic stage 13, RNA in situ); (embryonic stage 15, RNA in situ); 2 more
- Cyp9b2: (embryonic stage 15, RNA in situ); (embryonic stage 14, RNA in situ); 3 more
- Sec63: (embryonic stage 13, RNA in situ); (embryonic stage 15, RNA in situ); 2 more
- Dph5: (embryonic stage 13, RNA in situ); (embryonic stage 14, RNA in situ); 2 more
- CG6051: (embryonic stage 14, RNA in situ); (embryonic stage 16, RNA in situ); 2 more
- CG4781 (uncharacterized protein): (embryonic stage 13, RNA in situ); (embryonic stage 15, RNA in situ); 2 more
- mRpL19: (embryonic stage 13, RNA in situ); (embryonic stage 16, RNA in situ); 2 more
- Lgr4: (wandering third instar larval stage, RT-PCR) PMID:25064813
- pths: (embryonic stage 16, RNA in situ); (embryonic stage 13, RNA in situ); 2 more
- CG2765: (embryonic stage 13, RNA in situ); (embryonic stage 16, RNA in situ); 2 more
- Gbs-70E: (embryonic stage 15, RNA in situ); (embryonic stage 16, RNA in situ); 2 more
- Nost: (embryonic stage 14, RNA in situ); (embryonic stage 16, RNA in situ); 2 more
- sax: (embryonic stage 13, RNA in situ); (embryonic stage 15, RNA in situ); 2 more
- put: (wandering third instar larval stage, in situ reporter); (embryonic stage 11, immunohistochemistry) PMID:8415726; 13 more
- CG31823: (embryonic stage 14, RNA in situ); (embryonic stage 15, RNA in situ); 2 more
- Tsp2A: (embryonic stage 15, RNA in situ); (first instar larval stage, immunohistochemistry) PMID:26848177; 3 more
- CG30349: (embryonic stage 16, RNA in situ); (embryonic stage 14, RNA in situ); 2 more
- Sarm: (embryonic stage 14, RNA in situ); (embryonic stage 16, RNA in situ); 2 more
- spri: (wandering third instar larval stage, in situ reporter)
- Pex3: (embryonic stage 14, RNA in situ); (embryonic stage 16, RNA in situ); 2 more
- Cyp9f2: (embryonic stage 12, RNA in situ) PMID:19289821; (third instar larval stage, RNA in situ) PMID:19289821; 10 more
- Spt-I: (embryonic stage 15, RNA in situ); (embryonic stage 16, RNA in situ); 2 more
- Atpalpha: (larval stage, transcript expression) PMID:27250760
- CG14968: (embryonic stage 14, RNA in situ); (embryonic stage 16, RNA in situ); 2 more
- Not1: (embryonic stage 16, RNA in situ); (embryonic stage 14, RNA in situ); 2 more
- asf1: (embryonic stage 14, RNA in situ); (embryonic stage 13, RNA in situ); 2 more
- Myo61F (Myosin 61F): (embryonic stage 15, RNA in situ); (embryonic stage 14, RNA in situ); 2 more
- ND-18: (embryonic stage 16, RNA in situ); (embryonic stage 15, RNA in situ); 2 more
- CG8142: (embryonic stage 16, RNA in situ); (embryonic stage 15, RNA in situ); 2 more
- mmy: (embryonic stage 14, RNA in situ); (embryonic stage 13, RNA in situ); 2 more
- Pitslre: (embryonic stage 16, RNA in situ); (embryonic stage 13, RNA in situ); 2 more
- CG9643: (embryonic stage 13, RNA in situ); (embryonic stage 14, RNA in situ); 2 more
- Bin1: (embryonic stage 13, RNA in situ); (embryonic stage 15, RNA in situ); 2 more
- CG4951: (embryonic stage 16, RNA in situ); (embryonic stage 13, RNA in situ); 2 more
- mRpL1: (embryonic stage 16, RNA in situ); (embryonic stage 13, RNA in situ); 2 more
- eIF4EHP: (embryonic stage 13, RNA in situ); (embryonic stage 16, RNA in situ); 2 more
- CG30496: (embryonic stage 16, RNA in situ); (embryonic stage 14, RNA in situ); 2 more
- spir: (embryonic stage 16, RNA in situ); (embryonic stage 14, RNA in situ); 2 more
- eIF3g1 (eukaryotic translation initiation factor 3 subunit g1): (embryonic stage 16, RNA in situ); (embryonic stage 13, RNA in situ); 2 more
- Tim9a: (embryonic stage 13, RNA in situ); (embryonic stage 14, RNA in situ); 2 more
- mod(mdg4): (embryonic stage 13, RNA in situ); (embryonic stage 16, RNA in situ); 2 more
- AstC: (third instar larval stage, mass spec) PMID:21214272; (embryonic stage 15, RNA in situ); 3 more
- CG11811 (uncharacterized protein): (embryonic stage 14, RNA in situ); (embryonic stage 16, RNA in situ); 2 more
- CG11247: (embryonic stage 15, RNA in situ); (embryonic stage 13, RNA in situ); 2 more
- Mitofilin: (embryonic stage 14, RNA in situ); (embryonic stage 13, RNA in situ); 2 more
- CG13377: (embryonic stage 16, RNA in situ); (embryonic stage 13, RNA in situ); 2 more
- Ctr9: (embryonic stage 14, RNA in situ); (embryonic stage 15, RNA in situ); 2 more
- RFeSP: (embryonic stage 16, RNA in situ); (embryonic stage 14, RNA in situ); 2 more
- sc: (embryonic stage 16, RNA in situ); (embryonic stage 15, RNA in situ); 2 more
- CG11771: (embryonic stage 16, RNA in situ); (embryonic stage 13, RNA in situ); 2 more
- GATAe (GATAe): (embryonic stage 14, RNA in situ); (embryonic stage, RNA in situ) PMID:29518114; 3 more
- CG17633: (embryonic stage 15, RNA in situ); (embryonic stage 16, RNA in situ); 2 more
- MFS3: (embryonic stage 14, RNA in situ); (embryonic stage 13, RNA in situ); 2 more
- Hsc70-5: (embryonic stage 13, RNA in situ); (embryonic stage 15, RNA in situ); 2 more
- Echs1: (embryonic stage 16, RNA in situ); (embryonic stage 14, RNA in situ); 2 more
- Lfg (Lifeguard): (embryonic stage 13, RNA in situ); (embryonic stage 14, RNA in situ); 2 more
- ArgRS: (embryonic stage 15, RNA in situ); (embryonic stage 16, RNA in situ); 2 more
- mge (maggie): (embryonic stage 14, RNA in situ); (embryonic stage 16, RNA in situ); 2 more
- cl: (embryonic stage 13, RNA in situ); (embryonic stage 15, RNA in situ); 2 more
- Mi-2: (wandering third instar larval stage, in situ reporter)
- Rrp45: (embryonic stage 14, RNA in situ); (embryonic stage 16, RNA in situ); 2 more
- Set2: (embryonic stage 16, RNA in situ); (embryonic stage 15, RNA in situ); 2 more
- wal: (embryonic stage 15, RNA in situ); (embryonic stage 13, RNA in situ); 2 more
- CaMKII: (embryonic stage 14, RNA in situ); (embryonic stage 16, RNA in situ); 2 more
- CG5359: (embryonic stage 15, RNA in situ); (embryonic stage 13, RNA in situ); 2 more
- CG16787: (embryonic stage 13, RNA in situ); (embryonic stage 14, RNA in situ); 2 more
- ATPsynbeta: (embryonic stage 17, RNA in situ) PMID:16120280; (embryonic stage 15, RNA in situ) PMID:16120280; 5 more
- htk: (embryonic stage 15, RNA in situ); (embryonic stage 16, RNA in situ); 2 more
- Nfs1: (embryonic stage 14, RNA in situ); (embryonic stage 13, RNA in situ); 2 more
- CG4080: (embryonic stage 16, RNA in situ); (embryonic stage 13, RNA in situ); 2 more
- Arc42: (embryonic stage 16, RNA in situ); (embryonic stage 15, RNA in situ); 2 more
- dind: (embryonic stage 14, RNA in situ); (embryonic stage 13, RNA in situ); 2 more
- Dera (Deoxyribose-phosphate aldolase): (embryonic stage 14, RNA in situ); (embryonic stage 16, RNA in situ); 2 more
- CG30467: (embryonic stage 13, RNA in situ); (embryonic stage 14, RNA in situ); 2 more
- CG1582: (embryonic stage 14, RNA in situ); (embryonic stage 15, RNA in situ); 2 more
- CCT8: (embryonic stage 16, RNA in situ); (embryonic stage 15, RNA in situ); 2 more
- Pbgs: (embryonic stage 13, RNA in situ); (embryonic stage 14, RNA in situ); 2 more
- Mat89Ba: (embryonic stage 13, RNA in situ); (embryonic stage 15, RNA in situ); 2 more
- Dhdds: (embryonic stage 14, RNA in situ); (embryonic stage 15, RNA in situ); 2 more
- ND-B14: (embryonic stage 15, RNA in situ); (embryonic stage 13, RNA in situ); 2 more
- mRpS14: (embryonic stage 15, RNA in situ); (embryonic stage 13, RNA in situ); 2 more
- Fib: (embryonic stage 14, RNA in situ); (embryonic stage 15, RNA in situ); 2 more
- pros: (wandering third instar larval stage, in situ reporter)
- CCT3: (embryonic stage 15, RNA in situ); (embryonic stage 16, RNA in situ); 2 more
- Stim: (embryonic stage 13, RNA in situ) PMID:18950512
- ND-B17: (embryonic stage 16, RNA in situ); (embryonic stage 15, RNA in situ); 2 more
- CG10638: (embryonic stage 13, RNA in situ); (embryonic stage 14, RNA in situ); 2 more
- Su(var)3-7: (embryonic stage 13, RNA in situ); (embryonic stage 14, RNA in situ); 2 more
- PIG-Wb: (embryonic stage 15, RNA in situ); (embryonic stage 16, RNA in situ); 2 more
- CG11858: (embryonic stage 14, RNA in situ); (embryonic stage 15, RNA in situ); 2 more
- CG7997: (embryonic stage, RNA in situ) PMID:29518114
- CAH1: (larval stage, transcript expression) PMID:27250760
- Galt (Galactose-1-phosphate uridylyltransferase): (embryonic stage 14, RNA in situ); (embryonic stage 13, RNA in situ); 2 more
- phr6-4: (embryonic stage 16, RNA in situ); (embryonic stage 14, RNA in situ); 2 more
- ValRS-m: (embryonic stage 14, RNA in situ); (embryonic stage 15, RNA in situ); 2 more
- mago: (embryonic stage 13, RNA in situ); (embryonic stage 14, RNA in situ); 2 more
- MESR3: (embryonic stage 14, RNA in situ); (embryonic stage 13, RNA in situ); 2 more
- Arpc1: (embryonic stage 15, RNA in situ); (embryonic stage 13, RNA in situ); 2 more
- ben: (embryonic stage 13, RNA in situ); (embryonic stage 15, RNA in situ); 2 more
- eIF3k (eukaryotic translation initiation factor 3 subunit k): (embryonic stage 15, RNA in situ); (embryonic stage 13, RNA in situ); 2 more
- ATPsynG: (embryonic stage 13, RNA in situ); (embryonic stage 16, RNA in situ); 2 more
- Egm (Enigma): (embryonic stage 15, RNA in situ); (embryonic stage 16, RNA in situ); 2 more
- CG3434: (embryonic stage 14, RNA in situ); (embryonic stage 15, RNA in situ); 2 more
- Cipc (Clock interacting protein circadian): (embryonic stage 13, RNA in situ); (embryonic stage 15, RNA in situ); 2 more
- Pfdn5: (embryonic stage 15, RNA in situ); (embryonic stage 13, RNA in situ); 2 more
- prg: (embryonic stage 16, RNA in situ); (embryonic stage 15, RNA in situ); 2 more
- Arp1 (Actin-related protein 1): (embryonic stage 15, RNA in situ); (embryonic stage 14, RNA in situ); 2 more
- CG42507: (embryonic stage 13, RNA in situ); (embryonic stage 15, RNA in situ); 2 more
- Gip: (embryonic stage 13, RNA in situ); (embryonic stage 15, RNA in situ); 2 more
- CG31323: (embryonic stage 13, RNA in situ); (embryonic stage 14, RNA in situ); 2 more
- CG17032: (embryonic stage 14, RNA in situ); (embryonic stage 16, RNA in situ); 2 more
- bs: (embryonic stage 14, RNA in situ) PMID:7600954; (embryonic stage 16, RNA in situ) PMID:7600954; 6 more
- TH1: (embryonic stage 15, RNA in situ); (embryonic stage 13, RNA in situ); 2 more
- CG17221: (embryonic stage 15, RNA in situ); (embryonic stage 16, RNA in situ); 2 more
- Adk2: (embryonic stage 13, RNA in situ); (embryonic stage 16, RNA in situ); 2 more
- Antp: (embryonic stage 13, immunohistochemistry) PMID:2573526; (embryonic stage 14, immunohistochemistry) PMID:2573526; 1 more
- Spn55B: (embryonic stage 15, RNA in situ); (embryonic stage 13, RNA in situ); 2 more
- Pfrx (6-phosphofructo-2-kinase): (embryonic stage 16, RNA in situ); (embryonic stage 14, RNA in situ); 2 more
- Gfat2: (embryonic stage 13, RNA in situ); (embryonic stage 16, RNA in situ); 2 more
- Zasp52: (third instar larval stage, immunohistochemistry) PMID:21867777; (adult stage, in situ reporter) PMID:18199432; 4 more
- ifc: (embryonic stage 16, RNA in situ); (embryonic stage 13, RNA in situ); 2 more
- CG8366: (embryonic stage 16, RNA in situ); (embryonic stage 13, RNA in situ); 2 more
- Rbbp5: (embryonic stage 13, RNA in situ); (embryonic stage 16, RNA in situ); 2 more
- CG10916: (embryonic stage 14, RNA in situ); (embryonic stage 15, RNA in situ); 2 more
- GstD1: (embryonic stage 15, RNA in situ); (embryonic stage 16, RNA in situ); 2 more
- Naprt (Nicotinate phosphoribosyltransferase): (embryonic stage 16, RNA in situ); (embryonic stage 15, RNA in situ); 2 more
- Jarid2: (embryonic stage 14, RNA in situ); (embryonic stage 13, RNA in situ); 2 more
- Lon: (embryonic stage 16, RNA in situ); (embryonic stage 14, RNA in situ); 2 more
- Ilp6: (third instar larval stage, RNA in situ) PMID:11250149
- Hel25E: (embryonic stage 15, RNA in situ); (embryonic stage 13, RNA in situ); 2 more
- Fkbp39: (embryonic stage 14, RNA in situ); (embryonic stage 16, RNA in situ); 2 more
- lace: (embryonic stage, RNA in situ) PMID:10490662; (embryonic stage 13, RNA in situ); 3 more
- CG3420: (embryonic stage 13, RNA in situ); (embryonic stage 16, RNA in situ); 2 more
- Ppa: (embryonic stage 13, RNA in situ); (embryonic stage 16, RNA in situ); 2 more
- hfw: (embryonic stage 16, RNA in situ); (embryonic stage 15, RNA in situ); 2 more
- RapGAP1: (embryonic stage 13, immunohistochemistry) PMID:9356476; (embryonic stage 15, immunohistochemistry) PMID:9356476; 4 more
- CG6769 (uncharacterized protein): (embryonic stage 16, RNA in situ); (embryonic stage 15, RNA in situ); 2 more
- Lkr: (third instar larval stage, in situ reporter) PMID:30457986
- Mal-A3: (embryonic stage 13, RNA in situ); (embryonic stage 16, RNA in situ); 2 more
- dpp: (embryonic stage, in situ reporter) PMID:8582295; (third instar larval stage, in situ reporter) PMID:12466195; 1 more
- Mdh2: (embryonic stage 16, RNA in situ); (embryonic stage 13, RNA in situ); 2 more
- Pdhb: (embryonic stage 16, RNA in situ); (embryonic stage 13, RNA in situ); 2 more
- CG12054: (embryonic stage 13, RNA in situ); (embryonic stage 15, RNA in situ); 2 more
- Pfdn1: (embryonic stage 15, RNA in situ); (embryonic stage 14, RNA in situ); 2 more
- CG6180: (embryonic stage 13, RNA in situ); (embryonic stage 14, RNA in situ); 2 more
- CG1671: (embryonic stage 16, RNA in situ); (embryonic stage 14, RNA in situ); 2 more
- CG13506: (embryonic stage 16, RNA in situ); (embryonic stage 15, RNA in situ); 2 more
- CG9743: (embryonic stage 14, RNA in situ); (embryonic stage 16, RNA in situ); 2 more
- CG9300: (embryonic stage 16, RNA in situ); (embryonic stage 13, RNA in situ); 2 more
- mRpL42: (embryonic stage 13, RNA in situ); (embryonic stage 16, RNA in situ); 2 more
- rg: (embryonic stage 13, RNA in situ); (embryonic stage 16, RNA in situ); 2 more
- Cyp309a1: (embryonic stage 13, RNA in situ) PMID:19289821; (embryonic stage 15, RNA in situ); 7 more
- pnt: (embryonic stage, in situ reporter) PMID:9409832
- CG12134: (embryonic stage 15, RNA in situ); (embryonic stage 13, RNA in situ); 2 more
- mRpS18C: (embryonic stage 15, RNA in situ); (embryonic stage 14, RNA in situ); 2 more
- CG30160: (embryonic stage 16, RNA in situ); (embryonic stage 14, RNA in situ); 2 more
- ND-19: (embryonic stage 15, RNA in situ); (embryonic stage 14, RNA in situ); 2 more
- ast: (embryonic stage 13, RNA in situ); (embryonic stage 14, RNA in situ); 2 more
- Set8 (SET domain containing 8): (embryonic stage 13, RNA in situ); (embryonic stage 14, RNA in situ); 2 more
- Rbp1: (embryonic stage 13, RNA in situ); (embryonic stage 14, RNA in situ); 2 more
- Dbct: (embryonic stage 13, RNA in situ); (embryonic stage 16, RNA in situ); 2 more
- CG32026: (embryonic stage 16, RNA in situ); (embryonic stage 14, RNA in situ); 2 more
- al: (embryonic stage 13, RNA in situ); (embryonic stage 14, RNA in situ); 2 more
- LManIII (Lysosomal alpha-mannosidase III): (embryonic stage 16, RNA in situ); (embryonic stage 13, RNA in situ); 2 more
- Cdk2: (embryonic stage 16, RNA in situ); (embryonic stage 13, RNA in situ); 2 more
- Sgt1: (embryonic stage 14, RNA in situ); (embryonic stage 13, RNA in situ); 2 more
- noc (no ocelli): (embryonic stage 15, RNA in situ); (embryonic stage 14, RNA in situ); 2 more
- Fatp1: (third instar larval stage, in situ reporter) PMID:22844251
- Zasp66: (adult stage, in situ reporter) PMID:18199432
- eIF5 (eukaryotic translation initiation factor 5): (embryonic stage 16, RNA in situ); (embryonic stage 15, RNA in situ); 2 more
- CG10737: (embryonic stage 13, RNA in situ); (embryonic stage 14, RNA in situ); 2 more
- ine: (embryonic stage 15, RNA in situ) PMID:8917579; (embryonic stage 15, RNA in situ); 7 more
- NKCC: (embryonic stage 16, RNA in situ); (embryonic stage 13, RNA in situ); 2 more
- CG7149: (embryonic stage 16, RNA in situ); (embryonic stage 14, RNA in situ); 2 more
- CG5033: (embryonic stage 13, RNA in situ); (embryonic stage 15, RNA in situ); 2 more
- Syx17: (embryonic stage 13, RNA in situ); (embryonic stage 15, RNA in situ); 2 more
- Argl: (embryonic stage 16, RNA in situ); (embryonic stage 14, RNA in situ); 2 more
- CG1161: (embryonic stage 15, RNA in situ); (embryonic stage 16, RNA in situ); 2 more
- cbt: (embryonic stage 16, RNA in situ); (embryonic stage 14, RNA in situ); 2 more
- Uba1: (embryonic stage 13, RNA in situ); (embryonic stage 14, RNA in situ); 2 more
- alphaTub67C: (embryonic stage 15, RNA in situ); (embryonic stage 16, RNA in situ); 2 more
- Gel: (embryonic stage 15, RNA in situ); (embryonic stage 14, RNA in situ); 2 more
- Nup93-1: (embryonic stage 14, RNA in situ); (embryonic stage 16, RNA in situ); 2 more
- Hr51 (Hormone receptor 51): (wandering third instar larval stage, in situ reporter)
- Trm7-32 (tRNA methyltransferase 7-32): (embryonic stage 14, RNA in situ); (embryonic stage 13, RNA in situ); 2 more
- CG33228: (embryonic stage 15, RNA in situ); (embryonic stage 14, RNA in situ); 2 more
- Tm1: (embryonic stage 13, RNA in situ); (embryonic stage 15, RNA in situ); 2 more
- Ccp84Aa: (embryonic stage 14, RNA in situ); (embryonic stage 13, RNA in situ); 2 more
- CG14270 (uncharacterized protein): (embryonic stage 16, RNA in situ); (embryonic stage 15, RNA in situ); 2 more
- Vps35: (embryonic stage 16, RNA in situ); (embryonic stage 15, RNA in situ); 2 more
- CG5171: (embryonic stage 16, RNA in situ); (embryonic stage 14, RNA in situ); 2 more
- foxo: (embryonic stage 15, RNA in situ); (embryonic stage 13, RNA in situ); 2 more
- Ak2: (embryonic stage 14, RNA in situ); (embryonic stage 16, RNA in situ); 2 more
- CG10000: (embryonic stage 17, RNA in situ) PMID:16251381; (embryonic stage 16, RNA in situ) PMID:16251381
- CG7328: (embryonic stage 15, RNA in situ); (embryonic stage 13, RNA in situ); 2 more
- Mfap1: (embryonic stage 16, RNA in situ); (embryonic stage 14, RNA in situ); 2 more
- Spred: (embryonic stage 14, RNA in situ); (embryonic stage 16, RNA in situ); 2 more
- CG30373: (embryonic stage 16, RNA in situ); (embryonic stage 14, RNA in situ); 2 more
- Zif: (embryonic stage 15, RNA in situ); (embryonic stage 13, RNA in situ); 2 more
- Csl4: (embryonic stage 13, RNA in situ); (embryonic stage 15, RNA in situ); 2 more
- Dyrk2: (embryonic stage 14, RNA in situ); (embryonic stage 13, RNA in situ); 2 more
- Zn72D: (embryonic stage 13, RNA in situ); (embryonic stage 16, RNA in situ); 2 more
- Prosbeta6: (embryonic stage 14, RNA in situ); (embryonic stage 15, RNA in situ); 2 more
- Rlb1: (embryonic stage 15, RNA in situ); (embryonic stage 13, RNA in situ); 2 more
- pug: (embryonic stage 14, RNA in situ); (embryonic stage 15, RNA in situ); 2 more
- rdog: (wandering third instar larval stage, in situ reporter)
- CG31259: (embryonic stage 16, RNA in situ); (embryonic stage 14, RNA in situ); 2 more
- pdm2: (embryonic stage 15, RNA in situ); (embryonic stage 13, RNA in situ); 2 more
- Sgs1: (third instar larval stage, RT-PCR) PMID:18725942
- Lipt2: (embryonic stage 13, RNA in situ); (embryonic stage 16, RNA in situ); 2 more
- CG9123: (embryonic stage 13, RNA in situ); (embryonic stage 14, RNA in situ); 2 more
- CG17593: (embryonic stage 15, RNA in situ); (embryonic stage 13, RNA in situ); 2 more
- Hr78: (embryonic stage 15, RNA in situ); (embryonic stage 14, RNA in situ); 2 more
- Vps20 (Vacuolar protein sorting 20): (embryonic stage 14, RNA in situ); (embryonic stage 16, RNA in situ); 2 more
- Brd7-9 (Bromodomain containing 7/9): (embryonic stage 14, RNA in situ); (embryonic stage 13, RNA in situ); 2 more
- Dronc: (third instar larval stage, northern) PMID:10200258
- spi (spitz): (embryonic stage, in situ reporter)
- E(spl)m2-BFM: (embryonic stage 14, RNA in situ); (embryonic stage 15, RNA in situ); 2 more
- Gale (UDP-galactose 4'-epimerase): (embryonic stage 16, RNA in situ); (embryonic stage 14, RNA in situ); 2 more
- CG15098: (embryonic stage 16, RNA in situ); (embryonic stage 14, RNA in situ); 2 more
- nclb (no child left behind): (embryonic stage 15, RNA in situ); (embryonic stage 14, RNA in situ); 2 more
- CG2246: (embryonic stage 13, RNA in situ); (embryonic stage 16, RNA in situ); 2 more
- Coq8: (embryonic stage 13, RNA in situ); (embryonic stage 14, RNA in situ); 2 more
- RpLP0-like: (embryonic stage 13, RNA in situ); (embryonic stage 16, RNA in situ); 2 more
- Ip6k (Inositol hexakisphosphate kinase): (embryonic stage 14, RNA in situ); (embryonic stage 15, RNA in situ); 2 more
- Iswi: (embryonic stage 15, RNA in situ); (embryonic stage 13, RNA in situ); 2 more
- Srp19: (embryonic stage 13, RNA in situ); (embryonic stage 15, RNA in situ); 2 more

Further genes annotated to more specific terms (148):
- 5-HT7 (5-hydroxytryptamine (serotonin) receptor 7)
- ac (achaete)
- Ac76E (Adenylyl cyclase 76E)
- Acbp4 (Acyl-CoA binding protein 4)
- Actbeta (Activin-beta)
- Ag5r2 (Antigen 5-related 2)
- alpha-Est10 (alpha-Esterase-10)
- AP-2alpha (Adaptor Protein complex 2, alpha subunit)
- Apc2 (Adenomatous polyposis coli 2)
- Apoltp (Apolipoprotein lipid transfer particle)
- aralar1 (aralar1)
- arm (armadillo)
- asl (asterless)
- ATP7 (ATP7)
- bab1 (bric a brac 1)
- BHD (Birt-Hogg-Dube)
- bib (big brain)
- bin3 (bicoid-interacting protein 3)
- blo (bloated)
- bnl (branchless)
- cdi (center divider)
- CG10479 (uncharacterized protein)
- CG10631 (uncharacterized protein)
- CG11164 (uncharacterized protein)
- CG11367 (uncharacterized protein)
- CG13004 (uncharacterized protein)
- CG15096 (uncharacterized protein)
- CG15695 (uncharacterized protein)
- CG17292 (uncharacterized protein)
- CG30015 (uncharacterized protein)
- CG30031 (uncharacterized protein)
- CG42404 (uncharacterized protein)
- CG4612 (uncharacterized protein)
- CG5966 (uncharacterized protein)
- CG7900 (uncharacterized protein)
- CG8562 (uncharacterized protein)
- CG9701 (uncharacterized protein)
- cnn (centrosomin)
- cno (canoe)
- comm (commissureless)
- cora (coracle)
- crb (crumbs)
- Crk (Crk oncogene)
- CtsL1 (Cathepsin L1)
- CycE (Cyclin E)
- Cyp12d1-d (Cytochrome P450 12d1 distal)
- Cyp12d1-p (Cytochrome P450 12d1 proximal)
- Cyp4aa1 (Cytochrome P450 4aa1)
- Ddc (Dopa decarboxylase)
- Delta (delta)
- dimm (dimmed)
- DnaJ-H (DnaJ homolog)
- dock (dreadlocks)
- Dop2R (Dopamine 2-like receptor)
- Dsp1 (Dorsal switch protein 1)
- dsx-c73A (doublesex cognate 73A)
- elav (embryonic lethal abnormal vision)
- emc (extra macrochaetae)
- Fer1 (48 related 1)
- fng (fringe)
- Galphaf (G protein alpha subunit f)
- gbb (glass bottom boat)
- Gcn2 (Gcn2)
- Gfrl (Glial cell line-derived neurotrophic family receptor-like)
- GILT1 (Gamma-interferon-inducible lysosomal thiol reductase 1)
- H (Hairless)
- heca (headcase)
- His3
- hng3 (hinge3)
- Hr38 (Hormone receptor-like in 38)
- Hr96 (Hormone receptor-like in 96)
- Ilp3 (Insulin-like peptide 3)
- INPP5E (Inositol polyphosphate 5-phosphatase E)
- jim (jim)
- jing (jing)
- kar (karmoisin)
- Kr-h1 (Kruppel homolog 1)
- Krn (Keren)
- kst (karst)
- l(1)sc (lethal of scute)
- Larp7 (La related protein 7)
- laza (lazaro)
- Ldsdh1 (Lipid droplet subset dehydrogenase 1)
- lic (licorne)
- Lim3 (Lim3)
- lin-52 (lin-52)
- lncRNA:CR43650 (long non-coding RNA:CR43650)
- lncRNA:roX1 (long non-coding RNA on the X 1)
- LysS (Lysozyme S)
- Map60 (Microtubule-associated protein 60)
- mats (mob as tumor suppressor)
- mav (maverick)
- Mco1 (Multicopper oxidase 1)
- mei-W68 (meiotic W68)
- Meltrin (meltrin)
- Met (Methoprene-tolerant)
- miple1 (midkine and pleiotrophin 1)
- mir-8 (mir-8 stem loop)
- mirr (mirror)
- mod (modulo)
- MtnB (Metallothionein B)
- mtSSB (mitochondrial single stranded DNA-binding protein)
- Mvl (Malvolio)
- NAAT1 (Nutrient Amino Acid Transporter 1)
- Noa36 (Noa36)
- Npc1b (Niemann-Pick type C-1b)
- odd (odd skipped)
- Orc5 (Origin recognition complex subunit 5)
- Orcokinin (orcokinin)
- out (outsiders)
- p120ctn (p120 catenin)
- Pal2 (Peptidyl-alpha-hydroxyglycine-alpha-amidating lyase 2)
- par-1 (par-1)
- Pebp1 (Phosphatidylethanolamine-binding protein 1)
- Phm (Peptidylglycine-alpha-hydroxylating monooxygenase)
- Plp (Pericentrin-like protein)
- Ptp4E (Protein tyrosine phosphatase 4E)
- Pxn (Peroxidasin)
- pyr (pyramus)
- Rab11 (Rab11)
- Rala (Ras-like protein A)
- retn (retained)
- RhoGEF2 (Rho guanine nucleotide exchange factor 2)
- RNaseZ (Ribonuclease Z)
- SecCl (Secretory chloride channel)
- Sirt1 (Sirtuin 1)
- slbo (slow border cells)
- sn (singed)
- Socs36E (Suppressor of cytokine signaling at 36E)
- sprt (sprite)
- Su(H) (Suppressor of Hairless)
- SuUR (Suppressor of Under-Replication)
- swm (second mitotic wave missing)
- Syn2 (Syntrophin-like 2)
- Tmem63 (Transmembrane protein 63)
- Tollo (tollo)
- Tre1 (Trapped in endoderm 1)
- trr (trithorax-related)
- twr (twisted bristles roughened eye)
- TyrR (Tyramine receptor)
- TyrRII (Tyramine receptor II)
- Ubc6 (Ubiquitin conjugating enzyme 6)
- unc-4 (unc-4)
- Usp12-46 (Ubiquitin-specific protease 12/46)
- vnd (ventral nervous system defective)
- wdb (widerborst)
- wde (windei)
- Zip89B (Zinc/iron regulated transporter-related protein 89B)
